GO term: spermatoproteasome complex
Species: Canis lupus familiaris
Database: Gene Ontology annotations
Description: A proteasome specifically found in mammalian testis. Contains the proteasome activator PA200 in the regulatory particle, and beta1i, beta2i, beta5i and/or alpha4s in the core (20S) subunit. Beta1i, beta2i and beta5i are inducible catalytic subunits, closely related to beta1, beta2 and beta5. Alpha4s is a sperm-specific 20S subunit, but unlike other alternative 20S subunits alpha4s lies in the outer alpha-ring and lacks catalytic activity.
Identifier: GO:1990111
Parent terms: is a proteasome complex
Aspect: cellular component
Evidence codes: IEA electronic annotation; ISS sequence or structural similarity

Genes annotated directly (4):
- PSMB8 (proteasome 20S subunit beta 8): part of, ISS
- PSMA8 (proteasome 20S subunit alpha 8): part of, IEA
- PSMB10 (proteasome 20S subunit beta 10): part of, IEA
- PSME4 (proteasome activator subunit 4): part of, IEA
